Organism: Homo sapiens
Source: Probes & Drugs

Targets (11):
- MPI (mannose phosphate isomerase): biochemical pActivity 4.3
- LAP (Laryngeal adductor paralysis): biochemical pActivity 4.4
- APOBEC3G (apolipoprotein B mRNA editing enzyme catalytic subunit 3G): biochemical pActivity 5.91
- GAA (alpha glucosidase): biochemical pActivity 4.6
- FFP: biochemical pActivity 4.3
- GFER (growth factor, augmenter of liver regeneration): biochemical pActivity 8.1
- ALDH1A1 (aldehyde dehydrogenase 1 family member A1): biochemical pActivity 4.9
- RORC (RAR related orphan receptor C): biochemical pActivity 4.72
- IMPA1 (inositol monophosphatase 1): biochemical pActivity 5.4
- HPGD (15-hydroxyprostaglandin dehydrogenase): biochemical pActivity 4.9
- KDM4E (lysine demethylase 4E): biochemical pActivity 4.55

Compound: PD148025
